Therapeutic Target Database, successful target

Drugs by highest clinical status
Approved: Anakinra (antagonist)
Terminated: SB 203580 (antagonist)

Function: Receptor for IL1A, IL1B and IL1RN. After binding to interleukin-1 associates with the coreceptor IL1RAP to form the high affinity interleukin-1 receptor complex which mediates interleukin-1-dependent activation of NF-kappa-B, MAPK and other pathways. Signaling involves the recruitment of adapter molecules such as TOLLIP, MYD88, and IRAK1 or IRAK2 via the respective TIR domains of the receptor/coreceptor subunits. Binds ligands with comparable affinity and binding of antagonist IL1RN prevents association with IL1RAP to form a signaling complex. Involved in IL1B-mediated costimulation of IFNG production from T-helper 1 (Th1) cells.
Class: Cytokine receptor
Synonyms: p80; Interleukin-1 receptor type I; Interleukin-1 receptor type 1; Interleukin-1 receptor alpha; IL1RT1; IL1RA; IL1R; IL-1RT1; IL-1RT-1; IL-1R-alpha; IL-1R-1; CD121a; CD121 antigen-like family member A
Gene: IL1R1
Target: Interleukin 1 receptor type 1 (IL1R1)
